taurine binding
Bos taurus, Gene Ontology annotations

Binding to taurine.

Identifier: GO:0030977
Parent terms: is a alkanesulfonate binding
Aspect: molecular function
Evidence codes: IEA electronic annotation; ISS sequence or structural similarity

Genes annotated directly (1):
- GLRA1 (glycine receptor alpha 1): enables, ISS; IEA
